PMC4508061-pone.0132453.s001.pdf-1-PBK PBK
Homo sapiens, Enrichr library Rummagene kinases

Study: PMC4508061
Set type: gene sets mined from supplementary tables of open-access papers
Resource: https://rummagene.com/

Genes (34):
- DSTYK (dual serine/threonine and tyrosine protein kinase)
- MST1R (macrophage stimulating 1 receptor)
- PDGFRB (platelet derived growth factor receptor beta)
- PDK1 (pyruvate dehydrogenase kinase 1)
- PHKG1 (phosphorylase kinase catalytic subunit gamma 1)
- PHKG2 (phosphorylase kinase catalytic subunit gamma 2)
- PIM1 (Pim-1 proto-oncogene, serine/threonine kinase)
- PIM2 (Pim-2 proto-oncogene, serine/threonine kinase)
- PIM3 (Pim-3 proto-oncogene, serine/threonine kinase)
- PKN2 (protein kinase N2)
- PLK1 (polo like kinase 1)
- PLK3 (polo like kinase 3)
- PLK4 (polo like kinase 4)
- PRKCA (protein kinase C alpha)
- PRKCG (protein kinase C gamma)
- PRKD2 (protein kinase D2)
- PRKG1 (protein kinase cGMP-dependent 1)
- PRKG2 (protein kinase cGMP-dependent 2)
- PRKX (protein kinase cAMP-dependent X-linked catalytic subunit)
- PRKY (protein kinase Y-linked (pseudogene))
- PTK2B (protein tyrosine kinase 2 beta)
- RET (ret proto-oncogene)
- RIPK2 (receptor interacting serine/threonine kinase 2)
- ROCK1 (Rho associated coiled-coil containing protein kinase 1)
- ROCK2 (Rho associated coiled-coil containing protein kinase 2)
- ROS1 (ROS proto-oncogene 1, receptor tyrosine kinase)
- RPS6KA1 (ribosomal protein S6 kinase A1)
- RPS6KA2 (ribosomal protein S6 kinase A2)
- RPS6KA3 (ribosomal protein S6 kinase A3)
- RPS6KA4 (ribosomal protein S6 kinase A4)
- RPS6KA5 (ribosomal protein S6 kinase A5)
- RPS6KA6 (ribosomal protein S6 kinase A6)
- RPS6KB1 (ribosomal protein S6 kinase B1)
- RPS6KB2 (ribosomal protein S6 kinase B2)
